Gene list: heparan sulfate proteoglycan biosynthetic process (GO:0015012)
Species: Drosophila melanogaster
Database: FlyEnrichr library GO Biological Process 2018
Set type: genes annotated to a Gene Ontology biological process

Genes (14):
- botv (brother of tout-velu)
- sfl (sulfateless)
- oxt (peptide O-xylosyltransferase)
- Papst2 (PAPS transporter 2)
- sgl (sugarless)
- Hs2st (Heparan sulfate 2-O-sulfotransferase)
- Hsepi (Heparan sulfate C5-epimerase)
- beta4GalT7 (beta-4-galactosyltransferase 7)
- sll (slalom)
- Hs6st (Heparan sulfate 6-O-sulfotransferase)
- beta3GalTII (beta-1,3-Galactosyltransferase II)
- ttv (tout-velu)
- GlcAT-I (Glucuronyltransferase I)
- Efr (ER GDP-fucose transporter)
